EGAD pathway
Saccharomyces cerevisiae S288C, Gene Ontology annotations

The protein catabolic pathway which selectively extracts ER-resident membrane proteins exported to the Golgi and endosomes for degradation by cytosolic proteasomes. It begins with phosphorylation of the ER-resident membrane protein, which triggers export of the protein from the ER to the Golgi and endosomes, followed by polyubiquitination by the Dsc E3 ubiquitin ligase complex and extraction of the ubiquitinated target, and ends with proteasomal degradation.

Identifier: GO:0140624
Parent terms: is a proteasomal protein catabolic process
Aspect: biological process
Evidence codes: IBA biological aspect of ancestor; IGI genetic interaction; IMP mutant phenotype

Genes annotated directly (6):
- TUL1 (ubiquitin-protein ligase TUL1): acts upstream of or within, IGI with PEP4, VPS4 (part of intracellular sphingolipid homeostasis) PMID:31368600; IMP (part of intracellular sphingolipid homeostasis) PMID:31368600
- CDC48 (AAA family ATPase CDC48): acts upstream of or within, IMP PMID:31368600
- GLD1 (Gld1p): acts upstream of or within, IMP PMID:31368600
- UBX3 (clathrin-mediated endocytosis regulator UBX3): acts upstream of or within, IGI with VPS4 PMID:31368600; IMP PMID:31368600
- DSC2 (Dsc2p): acts upstream of or within, IGI with VPS4 PMID:31368600; IMP PMID:31368600
- DSC3 (Dsc3p): acts upstream of or within, IGI with VPS4 PMID:31368600; IMP PMID:31368600 | involved in, IBA
